Set: Stevens-Johnson Syndrome
Species: Homo sapiens
Database: Enrichr library DisGeNET
Set type: genes associated with a disease
Resource: https://www.disgenet.org

Genes (52):
- ABCB6 (ATP binding cassette subfamily B member 6 (LAN blood group))
- ALB (albumin)
- ATP6V1G2-DDX39B (ATP6V1G2-DDX39B readthrough (NMD candidate))
- CAV1 (caveolin 1)
- CCL27 (C-C motif chemokine ligand 27)
- CCR10 (C-C motif chemokine receptor 10)
- CELF2 (CUGBP Elav-like family member 2)
- COPS5 (COP9 signalosome subunit 5)
- CSF3 (colony stimulating factor 3)
- CTNNB1 (catenin beta 1)
- CUL1 (cullin 1)
- CUL4A (cullin 4A)
- CYP3A4 (cytochrome P450 family 3 subfamily A member 4)
- DDX39B (DExD-box helicase 39B)
- DERL1 (derlin 1)
- EGFR (epidermal growth factor receptor)
- ELMO1 (engulfment and cell motility 1)
- EP300 (EP300 lysine acetyltransferase)
- FASLG (Fas ligand)
- FBXO6 (F-box protein 6)
- GNLY (granulysin)
- HCP5 (HLA complex P5)
- HLA-A (major histocompatibility complex, class I, A)
- HLA-B (major histocompatibility complex, class I, B)
- HLA-C (major histocompatibility complex, class I, C)
- HSPG2 (heparan sulfate proteoglycan 2)
- IFNA2 (interferon alpha 2)
- IFNG (interferon gamma)
- IKZF1 (IKAROS family zinc finger 1)
- IL13 (interleukin 13)
- IL4R (interleukin 4 receptor)
- MIF (macrophage migration inhibitory factor)
- MMP2 (matrix metallopeptidase 2)
- MMP9 (matrix metallopeptidase 9)
- NEDD4 (NEDD4 E3 ubiquitin protein ligase)
- NFKBIZ (NFKB inhibitor zeta)
- NOS2 (nitric oxide synthase 2)
- NUCB1 (nucleobindin 1)
- PARP1 (poly(ADP-ribose) polymerase 1)
- PML (PML nuclear body scaffold)
- POU5F1 (POU class 5 homeobox 1)
- PSMC5 (proteasome 26S subunit, ATPase 5)
- PSORS1C1 (psoriasis susceptibility 1 candidate 1)
- PSORS1C3 (psoriasis susceptibility 1 candidate 3)
- PTGER3 (prostaglandin E receptor 3)
- PTGIS (prostaglandin I2 synthase)
- RB1 (RB transcriptional corepressor 1)
- RBX1 (ring-box 1)
- TGM1 (transglutaminase 1)
- TLR3 (toll like receptor 3)
- UMAD1 (UBAP1-MVB12-associated (UMA) domain containing 1)
- VCP (valosin containing protein)
